Organism: Homo sapiens
Source: miRecords validated targets

Validated targets (16):
- BBC3 (BCL2 binding component 3): PMID 20813046
- BCL2L11 (BCL2 like 11): PMID 19438724
- BMF (Bcl2 modifying factor): PMID 19671867
- BNIP3L (BCL2 interacting protein 3 like): PMID 20018759
- CDKN1B (cyclin dependent kinase inhibitor 1B): PMID 18155131, 17721077, 18413744, 18417445, 17569667, 17627278, 18708351, 19107213
- CDKN1C (cyclin dependent kinase inhibitor 1C): PMID 18413744, 18521080, 21226887
- DDIT4 (DNA damage inducible transcript 4): PMID 20018759
- ESR1 (estrogen receptor 1): PMID 18790736
- FOS (Fos proto-oncogene, AP-1 transcription factor subunit): PMID 20299489
- ICAM1 (intercellular adhesion molecule 1): PMID 20110463
- IFI27 (interferon alpha inducible protein 27): PMID 21226887
- KIT (KIT proto-oncogene, receptor tyrosine kinase): PMID 16330772, 19126397
- PIK3R1 (phosphoinositide-3-kinase regulatory subunit 1): PMID 20505758
- PTEN (phosphatase and tensin homolog): PMID 20618998
- TBK1 (TANK binding kinase 1): PMID 20018759
- TIMP3 (TIMP metallopeptidase inhibitor 3): PMID 22009755

microRNA: hsa-miR-221
